Mast_cell
Homo sapiens, Enrichr library Jensen TISSUES

Set type: genes or proteins expressed in a tissue or cell type
Resource: http://tissues.jensenlab.org/

Genes (154):
ACE, ADORA3, AKT1, ALB, ALOX5, BTK, C3AR1, C5AR1, CADM1, CAMP, CASP1, CCL1, CCL11, CCL17, CCL2, CCL22, CCL24, CCL26, CCL3, CCL4, CCL4L1, CCL5, CCR3, CD2, CD34,
CD4, CD40LG, CD63, CD68, CD79A, CD8A, CDK5RAP2, CMA1, CPA3, CPA4, CRH, CSF2, CTRL, CTSG, CXCL10, CXCL8, CYSLTR1, CYSLTR2, DDX41, DYNC1I2, ELANE, ENPP3, EPRS1, EPX, F2RL1,
FCER1A, FCER1G, FCER2, FCGR1A, FCGR2B, FGF2, FIP1L1, FOXP3, FYN, GAB2, GATA1, GATA2, GATA3, GPSM2, GZMB, HDC, HRH1, HRH2, HRH4, HTR7, ICAM1, IFNG, IL10, IL13, IL17A,
IL18, IL1B, IL2, IL3, IL31, IL33, IL33R, IL4, IL5, IL6, IL9, INPP5D, ITGAM, KIT, KITLG, KLRG1, KNG1, LAT, LAT2, LCP2, LTC4S, MAPK8, MITF, MMP9, MPO,
MRGPRX2, NDST2, NF1, NGF, NPS, NTS, OGA, ORAI1, PCLAF, PDGFRA, PLA2G1B, PLCG1, PLCG2, PTGDR2, PTGS2, PTPN11, PTPRC, RASGRP4, RNASE2, RNASE3, SELE, SELP, SERPINA3, SHPK, SIGLEC8,
SNAP23, SPI1, SRC, SRGN, STAT5A, STAT5B, STAT6, STIM1, STX4, SYK, TAC1, TACR1, TGFB1, TLR2, TLR4, TNF, TNFSF4, TPSAB1, TPSD1, TPSG1, TPT1, TRPV1, TSLP, UCHL1, VAMP8,
VCAM1, VEGFA, VIP, VIT
